GO term: positive regulation of error-prone translesion synthesis
Species: Homo sapiens
Database: Gene Ontology annotations
Description: Any process that activates or increases the frequency, rate or extent of error-prone translesion synthesis.
Identifier: GO:1904333
Synonyms: positive regulation of mutagenic PRR; up regulation of error-prone translesion synthesis; up regulation of mutagenic PRR; up-regulation of error-prone translesion synthesis; up-regulation of mutagenic PRR; upregulation of error-prone translesion synthesis
Parent terms: is a positive regulation of response to stimulus; is a regulation of error-prone translesion synthesis; is a positive regulation of DNA biosynthetic process
Regulates: positively regulates error-prone translesion synthesis
Aspect: biological process
Evidence codes: TAS traceable author statement

Genes annotated directly (1):
- USP1 (ubiquitin specific peptidase 1): involved in, TAS
